# androsterone dehydrogenase activity (GO:0047023)

Organism: Mus musculus
Source: miEAA, GO Annotations indirect mature

microRNAs (15):
mmu-miR-1190, mmu-miR-188-5p, mmu-miR-1912-3p, mmu-miR-1958, mmu-miR-201-5p, mmu-miR-3063-3p, mmu-miR-3076-3p, mmu-miR-3968, mmu-miR-448-5p, mmu-miR-466i-3p, mmu-miR-500-3p, mmu-miR-501-3p, mmu-miR-5113, mmu-miR-694, mmu-miR-763
